# spina bifida occulta

Organism: Rattus norvegicus
Source: Rat Genome Database disease ontology annotations
Evidence codes: ISO sequence orthology

A spina bifida that is characterized by minor splits in the vertebrae where the outer part of some of the vertebrae is not completely closed.

Genes annotated directly (12):
- Pde6a (phosphodiesterase 6A): ISO from ClinVar PMID:22128245
- Wbp11 (WW domain binding protein 11): ISO from ClinVar PMID:25741868
- Ubr5 (ubiquitin protein ligase E3 component n-recognin 5): ISO from ClinVar PMID:25741868
- Leo1 (LEO1 component of Paf1/RNA polymerase II complex): ISO from ClinVar PMID:25741868
- Tuba1a (tubulin, alpha 1A): ISO from ClinVar PMID:25741868
- Chchd10 (coiled-coil-helix-coiled-coil-helix domain containing 10): ISO from ClinVar PMID:25741868
- Ryr1 (ryanodine receptor 1): ISO from ClinVar PMID:16621918
- Slc6a3 (solute carrier family 6 member 3): ISO from ClinVar PMID:16199547
- Hecw2 (HECT, C2 and WW domain containing E3 ubiquitin protein ligase 2): ISO from ClinVar
- Apaf1 (apoptotic peptidase activating factor 1): ISO from ClinVar PMID:25741868
- Dlc1 (DLC1 Rho GTPase activating protein): ISO from ClinVar PMID:25741868
- Efemp1 (EGF-like fibulin extracellular matrix protein 1): ISO from ClinVar PMID:25741868

Further genes annotated to more specific terms (1):
Braf

Identifier: DOID:0080073
Synonyms: closed spinal bifida; dermal sinus; occult spina bifida
Parent terms: is a spina bifida
Child terms with annotated genes: tethered spinal cord syndrome (1)
